ZNF20 (zinc finger protein 20)
Homo sapiens, ChEA3 tissue library, lung

Content: genes co-expressed with the factor in samples of this tissue

Co-expressed genes (300):
MAP1LC3C CDH18 CTB-167G5.6 RP5-859M6.1 ZSCAN22 NR1I3 TERB1 USP9YP3 FNBP1P1 KCNA7 NOTO VMAC CFAP96 RP11-114G11.3 CTD-2542C24.2 IGHVII-28-2 GFRAL NECTIN4-AS1 BNIP3P28 ZIK1P1 RP11-365F18.3 RP11-298A10.1 FTLP10 GUSBP5 RP11-466F5.6
MTND2P12 ADAM1B SLC17A7 CCL28 MYL10 AL358852.1 RPL23AP61 HSPE1P2 RNF222 IGHVII-23-1 FGF22 RP11-775L16.1 BNIP3P37 DEFB133 RPS3P1 RP11-585K6.2 AC004967.7 ZNF736P1Y AC131263.1 RP11-97F8.1 KRT42P AC080002.1 MKRN2OS LIPT1 RP11-113K21.1
EVX2 RPL23AP17 MDS2 CTD-2623N2.3 AC007387.2 AC027612.1 ZNF461 TRMT112P1 RP11-738O11.13 RPL23AP15 TMEM105 AC007325.1 RPL29P12 IMMP1L B3GALT1 XRCC6P1 SLC10A1 LRRC3 C19orf44 AC073072.7 RP5-882O7.1 RPL32P33 ATP1A4 RP11-215A21.2 AC066692.3
RPL23AP41 RP11-606M12.1 RPL21P17 MGAT4EP CYP1A2 MS4A5 TERB2 CTD-2036J7.1 MTND1P10 UNC119 ARHGDIG CTD-3006G17.2 RP11-382D8.5 RP5-1174J21.1 FADS6 CFAP300 KLF2P1 CH17-60O17.11 IGHVII-44-2D RMC1 RP11-485M7.1 PTCHD3P2 HMGB1P8 CTD-2521M24.4 PMP2
INGX LAIR2 AC073072.1 COX4I1P2 SMCO1 AC016712.1 RP11-50D9.1 RP11-1094M14.1 PDILT CATSPERG PAAF1 RP11-218F4.2 ARID4A ZNF716 PLA2G2D CH17-333M13.1 ARIH2OS AC087163.2 LRRC34 RDM1 GALNTL5 RPS8P6 AC005281.1 RPL21P106 ZNF557
RPL23AP43 RPL21P111 GOLGA6L1 OFD1P6Y RP1-140K8.2 RP11-587D21.1 MT2P1 ZNF674 AL691477.1 ZIM3 SLC22A24 CCNB3P1 LCE1A CTRC AL353662.1 RASL10B C2orf81 AL132640.1 PIWIL1 VENTXP4 MPLKIP HAUS8 RP11-613M5.2 ARHGAP42P5 SUN3
CCDC158 TTPA RP11-551L14.4 RP11-156G14.6 EEF1GP3 ZNF684 HSCB AC093698.1 RP11-630I5.1 PPP5D1P IGKV1D-42 CHST6 RPL31P49 IZUMO2 CACNG1 PRR23C CENPM RP3-369A17.2 ARL5C CMB9-22P13.1 CAGE1 ENY2 ZKSCAN7 RP11-730A19.5 PIGBOS1
FLT3LG OR7E46P KRT17P5 CCDC62 RP11-1016B18.1 DPM3 SYT5 CEP19 TCTN2 ZNF826P CTC-539A10.7 MTCO1P25 AC007969.5 RFX4 RP11-339B9.1 GRID1 RP11-744K17.8 FRMPD1 TMCO2 C17orf75 FAM153CP RPS3AP26 RPL32P3 A1BG RPL23AP78
ZNF250 AC073551.1 SLC23A3 RP11-231P20.2 HNRNPA1P4 RP11-544A12.5 C1orf167 TXNRD2 PLIN5 NDUFA3 RP11-317O24.3 RP11-529A4.10 DGKB RP1-283E3.4 RPS6P20 TRIM60P9Y AL354828.1 RPL21P11 CDCA7 RP11-111M22.2 ZNF544 ZNF99 TPM4P1 USP9YP33 ZNF576
AC009245.3 RBM4 ZNF157 TSPYL3 PNLIPRP1 RP11-295P22.3 IGHVII-67-1 PRSS40A ZNF583 C2orf92 SLC52A1 CYP3A43 MED15P9 HCG19P USP9YP12 CCDC150 SEPTIN7P2 RP11-548B3.3 RP11-468N14.4 DHODH PSMC1P2 RP11-380I20.2 ZNF814 ZNF724 ZNF850
GARIN3P1 RP11-339A11.3 RP1-85D24.4 ACSL6 RP5-905H7.4 MRPL57P1 ZNHIT3 HAP1 RP11-286N22.8 ZNF665 ZNF558 SWSAP1 B3GNT6 DYNC2LI1 VSTM2B CFAP107 RAB9AP2 RPAIN GOLGA8IP MTND4P30 C2orf69P4 ATG14 ZBTB3 AMD1P4 HSFY7P
HSFY8P RP11-139F9.1 PKD2L2 MTCO1P56 CTD-3092A11.1 ZNF326 LLNLF-191E4.2 GEMIN6 ZNF16 RP11-390M11.1 IGLVI-42 RP11-118M12.1 GS1-466O4.5 USP9YP17 RP11-492L8.1 RP11-716D19.1 RP11-543F8.3 RP11-863N1.4 AC137527.2 USP9YP16 FXYD6P3 ZNF283 RAB9AP1 RAB9AP3 CLDND1
